# GOBP_NEGATIVE_REGULATION_OF_NEURON_PROJECTION_REGENERATION

Organism: Homo sapiens
Source: MSigDB 2026.2.Hs, GO biological process

negative regulation of neuron projection regeneration

Members (13):
- CERS2 (ceramide synthase 2)
- EPHA4 (EPH receptor A4)
- FIGNL2 (fidgetin like 2)
- INPP5F (inositol polyphosphate-5-phosphatase F)
- KIAA0319 (KIAA0319)
- KREMEN1 (kringle containing transmembrane protein 1)
- PTPRS (protein tyrosine phosphatase receptor type S)
- RGMA (repulsive guidance molecule BMP co-receptor a)
- RTCA (RNA 3'-terminal phosphate cyclase)
- RTN4R (reticulon 4 receptor)
- RTN4RL1 (reticulon 4 receptor like 1)
- SPP1 (secreted phosphoprotein 1)
- THY1 (Thy-1 cell surface antigen)

Exact source: GO:0070571
